Organism: Homo sapiens
Source: miEAA, NPInter mature

microRNAs (9):
hsa-miR-143-3p hsa-miR-182-3p hsa-miR-329-3p hsa-miR-362-5p hsa-miR-377-3p hsa-miR-452-3p hsa-miR-485-3p hsa-miR-488-3p hsa-miR-493-5p

microRNA set: ZNF833P
